Gene set: Secobarbital
Species: Homo sapiens
Database: Harmonizome dataset HMDB Metabolites of Enzymes
Link: http://www.hmdb.ca/metabolites/HMDB14562
Set type: metabolite
Association: protein-metabolite associations by manual literature curation
Measurement: association by literature curation

Genes (11):
CYP1A2 CYP2C8 CYP2C9 GABRA1 GABRA2 GABRA3 GABRA4 GABRA5 GABRA6 GRIA2 GRIK2
